Benign Familial Convulsion
Homo sapiens, Harmonizome dataset DisGeNET Gene-Disease Associations

Link: https://www.disgenet.org/browser/0/1/0/C3889476
Set type: disease
Association: gene-disease associations curated from genetic association studies
Measurement: genetic association by data aggregation from genome-wide association and other genetic association studies

Genes (9):
- CHRNA4 (cholinergic receptor nicotinic alpha 4 subunit)
- GJB3 (gap junction protein beta 3)
- KCNQ2 (potassium voltage-gated channel subfamily Q member 2)
- KCNQ3 (potassium voltage-gated channel subfamily Q member 3)
- KCNQ4 (potassium voltage-gated channel subfamily Q member 4)
- SCN1A (sodium voltage-gated channel alpha subunit 1)
- SCN1B (sodium voltage-gated channel beta subunit 1)
- SCN2A (sodium voltage-gated channel alpha subunit 2)
- SCN9A (sodium voltage-gated channel alpha subunit 9)
